GO term: dopamine biosynthetic process
Species: Homo sapiens
Database: Gene Ontology annotations
Description: The chemical reactions and pathways resulting in the formation of dopamine, a catecholamine neurotransmitter and a metabolic precursor of noradrenaline and adrenaline.
Identifier: GO:0042416
Synonyms: dopamine anabolism; dopamine biosynthesis; dopamine formation; dopamine synthesis
Parent terms: is a dopamine metabolic process; is a catecholamine biosynthetic process
Child terms with annotated genes: dopamine biosynthetic process from tyrosine (1)
Aspect: biological process
Evidence codes: IDA direct assay; IEA electronic annotation; ISS sequence or structural similarity; TAS traceable author statement

Genes annotated directly (6):
- DAO (D-amino acid oxidase): involved in, IDA PMID:17303072; IEA
- DDC (dopa decarboxylase): involved in, IDA PMID:19703902; ISS; IEA
- GCH1 (GTP cyclohydrolase 1): involved in, IDA PMID:16338639
- SNCA (synuclein alpha): involved in, TAS PMID:21320589
- TGFB2 (transforming growth factor beta 2): involved in, ISS; IEA
- TH (tyrosine hydroxylase): involved in, IDA PMID:12457228; IDA PMID:17391063; IDA PMID:19703902; IEA
